Organism: Homo sapiens
Source: Human Phenotype Ontology gene annotations

Genes with this phenotype in their diseases (1):
- EMD (emerin): dilated cardiomyopathy 3C (OMIM:301163, 1/1)

Phenotype: Left ventricular apical dyskinesis
Dyskinesis is used to describe ventricular muscle segments that bulge outside the left ventricular cavity during systole, as opposed to contracting inwards with the rest of the segments.
Identifier: HP:6001073
Parent terms: is a Abnormal regional left ventricular contraction
